ODC1-DT
Homo sapiens, Enrichr library lncHUB lncRNA Co-Expression

Set type: genes whose expression correlates most with the named gene across public RNA-seq samples
Resource: https://amp.pharm.mssm.edu/lnchub/

Genes (100):
AARSD1, ABHD14A, ACBD4, ALKBH7, ANKS3, ARIH2OS, ARL16, ARL6IP4, ATP5F1D, B9D1, BAD, BLOC1S1, BRICD5, C11orf71, C12orf43, CAMK1, CCDC142, CCS, CDK10, CDPF1, CHCHD5, CHMP6, COA3, CUEDC2, DECR2,
DNAJC30, DNPH1, DPM3, ECI1, EDF1, ENDOG, ENKD1, EXD3, FBXL15, FDX2, FIS1, FKBP2, FMC1, GGTLC2, HDDC3, HEXD, HINT2, INO80B-WBP1, LAMTOR4, LRRC75B, LSMEM2, MBLAC1, MCRIP2, MED11, MMAB,
MPND, MRPL23, MRPL28, MRPL38, MRPL41, MRPL53, MRPL54, MSRB2, NAA38, NDUFA13, NDUFAF8, NDUFB10, NSMCE1, NT5C, NTHL1, OGFOD2, OGG1, OXLD1, PCED1A, PCYT2, PEX39, PHPT1, POP5, PTGES3L-AARSD1, PTRHD1,
RFNG, RNASEH2C, RNF208, SAPCD1, SCAND1, SCRN2, SDHAF1, SDSL, SIRT3, SPATA2L, STK16, SURF1, TMEM256, TMEM42, TRPT1, TUT1, TXNRD2, TZMP1, UQCC6, WBP1, WDR13, YBEY, ZFAND2B, ZNHIT1, ZNHIT2
